nervous system development (GO:0007399) (part 1 of 2)
Homo sapiens, miEAA, GO Annotations indirect mature

microRNAs (1854):
hsa-let-7a-3p, hsa-let-7a-5p, hsa-let-7b-3p, hsa-let-7b-5p, hsa-let-7c-3p, hsa-let-7c-5p, hsa-let-7d-5p, hsa-let-7e-5p, hsa-let-7f-1-3p, hsa-let-7f-2-3p, hsa-let-7f-5p, hsa-let-7g-5p, hsa-let-7i-5p, hsa-miR-1-3p, hsa-miR-1-5p, hsa-miR-100-3p, hsa-miR-100-5p, hsa-miR-101-3p, hsa-miR-101-5p, hsa-miR-103a-2-5p, hsa-miR-103a-3p, hsa-miR-106a-3p, hsa-miR-106a-5p, hsa-miR-106b-3p, hsa-miR-106b-5p,
hsa-miR-107, hsa-miR-10a-3p, hsa-miR-10a-5p, hsa-miR-10b-3p, hsa-miR-10b-5p, hsa-miR-1178-3p, hsa-miR-1178-5p, hsa-miR-1179, hsa-miR-1181, hsa-miR-1184, hsa-miR-1185-1-3p, hsa-miR-1185-2-3p, hsa-miR-1193, hsa-miR-1197, hsa-miR-1200, hsa-miR-1203, hsa-miR-1205, hsa-miR-1206, hsa-miR-1207-3p, hsa-miR-1207-5p, hsa-miR-1208, hsa-miR-122-3p, hsa-miR-122-5p, hsa-miR-1224-3p, hsa-miR-1225-5p,
hsa-miR-1227-3p, hsa-miR-1228-3p, hsa-miR-1229-3p, hsa-miR-1229-5p, hsa-miR-122b-5p, hsa-miR-1231, hsa-miR-1233-5p, hsa-miR-1234-3p, hsa-miR-1236-3p, hsa-miR-1237-3p, hsa-miR-1237-5p, hsa-miR-1238-3p, hsa-miR-1238-5p, hsa-miR-124-3p, hsa-miR-124-5p, hsa-miR-1243, hsa-miR-1245a, hsa-miR-1246, hsa-miR-1247-3p, hsa-miR-1247-5p, hsa-miR-1248, hsa-miR-1249-5p, hsa-miR-1250-3p, hsa-miR-1251-3p, hsa-miR-1252-3p,
hsa-miR-1253, hsa-miR-1255b-2-3p, hsa-miR-1256, hsa-miR-1257, hsa-miR-125a-3p, hsa-miR-125a-5p, hsa-miR-125b-2-3p, hsa-miR-125b-5p, hsa-miR-126-3p, hsa-miR-126-5p, hsa-miR-1260a, hsa-miR-1260b, hsa-miR-1261, hsa-miR-1262, hsa-miR-1264, hsa-miR-1265, hsa-miR-1266-3p, hsa-miR-1267, hsa-miR-1269a, hsa-miR-1269b, hsa-miR-1270, hsa-miR-1271-3p, hsa-miR-1271-5p, hsa-miR-1272, hsa-miR-1273h-5p,
hsa-miR-1275, hsa-miR-1276, hsa-miR-1277-5p, hsa-miR-1279, hsa-miR-128-1-5p, hsa-miR-128-2-5p, hsa-miR-128-3p, hsa-miR-1281, hsa-miR-1283, hsa-miR-1284, hsa-miR-1286, hsa-miR-1287-3p, hsa-miR-1287-5p, hsa-miR-1288-3p, hsa-miR-1288-5p, hsa-miR-1289, hsa-miR-129-1-3p, hsa-miR-129-2-3p, hsa-miR-129-5p, hsa-miR-1290, hsa-miR-1292-5p, hsa-miR-1293, hsa-miR-1294, hsa-miR-1295b-3p, hsa-miR-1295b-5p,
hsa-miR-1296-3p, hsa-miR-1296-5p, hsa-miR-1297, hsa-miR-1298-5p, hsa-miR-1301-3p, hsa-miR-1303, hsa-miR-1304-3p, hsa-miR-1305, hsa-miR-1306-5p, hsa-miR-130a-3p, hsa-miR-130b-3p, hsa-miR-130b-5p, hsa-miR-132-3p, hsa-miR-1321, hsa-miR-1322, hsa-miR-1323, hsa-miR-1324, hsa-miR-133a-3p, hsa-miR-133a-5p, hsa-miR-133b, hsa-miR-134-5p, hsa-miR-1343-3p, hsa-miR-1343-5p, hsa-miR-135a-5p, hsa-miR-135b-5p,
hsa-miR-136-5p, hsa-miR-137-3p, hsa-miR-138-1-3p, hsa-miR-138-2-3p, hsa-miR-138-5p, hsa-miR-139-3p, hsa-miR-139-5p, hsa-miR-140-3p, hsa-miR-140-5p, hsa-miR-141-3p, hsa-miR-141-5p, hsa-miR-142-3p, hsa-miR-142-5p, hsa-miR-143-3p, hsa-miR-143-5p, hsa-miR-144-3p, hsa-miR-144-5p, hsa-miR-145-5p, hsa-miR-1468-3p, hsa-miR-146a-5p, hsa-miR-146b-3p, hsa-miR-146b-5p, hsa-miR-1470, hsa-miR-147a, hsa-miR-148a-3p,
hsa-miR-148a-5p, hsa-miR-148b-3p, hsa-miR-148b-5p, hsa-miR-149-3p, hsa-miR-149-5p, hsa-miR-150-3p, hsa-miR-150-5p, hsa-miR-151a-3p, hsa-miR-151a-5p, hsa-miR-151b, hsa-miR-152-3p, hsa-miR-152-5p, hsa-miR-153-3p, hsa-miR-153-5p, hsa-miR-1537-5p, hsa-miR-1538, hsa-miR-154-5p, hsa-miR-155-3p, hsa-miR-155-5p, hsa-miR-1587, hsa-miR-15a-5p, hsa-miR-15b-5p, hsa-miR-16-1-3p, hsa-miR-16-5p, hsa-miR-17-3p,
hsa-miR-17-5p, hsa-miR-181a-2-3p, hsa-miR-181a-5p, hsa-miR-181b-5p, hsa-miR-181c-3p, hsa-miR-181c-5p, hsa-miR-181d-5p, hsa-miR-182-3p, hsa-miR-182-5p, hsa-miR-1825, hsa-miR-1827, hsa-miR-183-3p, hsa-miR-183-5p, hsa-miR-184, hsa-miR-185-3p, hsa-miR-185-5p, hsa-miR-186-3p, hsa-miR-186-5p, hsa-miR-187-3p, hsa-miR-187-5p, hsa-miR-188-3p, hsa-miR-188-5p, hsa-miR-18a-3p, hsa-miR-18a-5p, hsa-miR-18b-5p,
hsa-miR-1908-5p, hsa-miR-1909-3p, hsa-miR-190a-3p, hsa-miR-190a-5p, hsa-miR-190b-5p, hsa-miR-191-5p, hsa-miR-1910-3p, hsa-miR-1910-5p, hsa-miR-1911-3p, hsa-miR-1912-3p, hsa-miR-1913, hsa-miR-1914-3p, hsa-miR-1914-5p, hsa-miR-1915-3p, hsa-miR-1915-5p, hsa-miR-192-3p, hsa-miR-192-5p, hsa-miR-193a-3p, hsa-miR-193a-5p, hsa-miR-193b-3p, hsa-miR-193b-5p, hsa-miR-194-5p, hsa-miR-195-3p, hsa-miR-195-5p, hsa-miR-196a-3p,
hsa-miR-196a-5p, hsa-miR-196b-5p, hsa-miR-197-3p, hsa-miR-197-5p, hsa-miR-1972, hsa-miR-1976, hsa-miR-198, hsa-miR-199a-3p, hsa-miR-199a-5p, hsa-miR-199b-3p, hsa-miR-199b-5p, hsa-miR-19a-3p, hsa-miR-19a-5p, hsa-miR-19b-1-5p, hsa-miR-19b-2-5p, hsa-miR-19b-3p, hsa-miR-200a-3p, hsa-miR-200a-5p, hsa-miR-200b-3p, hsa-miR-200b-5p, hsa-miR-200c-3p, hsa-miR-202-3p, hsa-miR-202-5p, hsa-miR-203a-3p, hsa-miR-203b-3p,
hsa-miR-204-3p, hsa-miR-204-5p, hsa-miR-205-3p, hsa-miR-205-5p, hsa-miR-206, hsa-miR-208a-5p, hsa-miR-208b-5p, hsa-miR-20a-5p, hsa-miR-20b-3p, hsa-miR-20b-5p, hsa-miR-21-3p, hsa-miR-21-5p, hsa-miR-210-3p, hsa-miR-210-5p, hsa-miR-211-5p, hsa-miR-2110, hsa-miR-2113, hsa-miR-2114-3p, hsa-miR-2114-5p, hsa-miR-2115-5p, hsa-miR-2116-3p, hsa-miR-2116-5p, hsa-miR-2117, hsa-miR-212-3p, hsa-miR-212-5p,
hsa-miR-214-3p, hsa-miR-214-5p, hsa-miR-215-3p, hsa-miR-215-5p, hsa-miR-216a-3p, hsa-miR-216a-5p, hsa-miR-216b-3p, hsa-miR-216b-5p, hsa-miR-217-5p, hsa-miR-218-2-3p, hsa-miR-218-5p, hsa-miR-219a-2-3p, hsa-miR-219a-5p, hsa-miR-219b-3p, hsa-miR-22-3p, hsa-miR-22-5p, hsa-miR-221-3p, hsa-miR-222-3p, hsa-miR-222-5p, hsa-miR-223-3p, hsa-miR-223-5p, hsa-miR-224-3p, hsa-miR-224-5p, hsa-miR-2276-3p, hsa-miR-2277-5p,
hsa-miR-2278, hsa-miR-2355-3p, hsa-miR-2355-5p, hsa-miR-2392, hsa-miR-23a-3p, hsa-miR-23a-5p, hsa-miR-23b-3p, hsa-miR-23b-5p, hsa-miR-24-1-5p, hsa-miR-24-2-5p, hsa-miR-24-3p, hsa-miR-2467-3p, hsa-miR-25-3p, hsa-miR-25-5p, hsa-miR-2681-5p, hsa-miR-2682-3p, hsa-miR-2682-5p, hsa-miR-26a-1-3p, hsa-miR-26a-5p, hsa-miR-26b-3p, hsa-miR-26b-5p, hsa-miR-27a-3p, hsa-miR-27a-5p, hsa-miR-27b-3p, hsa-miR-27b-5p,
hsa-miR-28-5p, hsa-miR-2861, hsa-miR-296-3p, hsa-miR-296-5p, hsa-miR-297, hsa-miR-298, hsa-miR-299-3p, hsa-miR-299-5p, hsa-miR-29a-3p, hsa-miR-29a-5p, hsa-miR-29b-1-5p, hsa-miR-29b-2-5p, hsa-miR-29b-3p, hsa-miR-29c-3p, hsa-miR-300, hsa-miR-301a-3p, hsa-miR-301b-3p, hsa-miR-302a-3p, hsa-miR-302a-5p, hsa-miR-302b-3p, hsa-miR-302b-5p, hsa-miR-302c-3p, hsa-miR-302c-5p, hsa-miR-302d-3p, hsa-miR-302d-5p,
hsa-miR-302e, hsa-miR-302f, hsa-miR-3064-3p, hsa-miR-3064-5p, hsa-miR-3065-3p, hsa-miR-3065-5p, hsa-miR-3074-3p, hsa-miR-3074-5p, hsa-miR-30a-3p, hsa-miR-30a-5p, hsa-miR-30b-3p, hsa-miR-30b-5p, hsa-miR-30c-1-3p, hsa-miR-30c-2-3p, hsa-miR-30c-5p, hsa-miR-30d-3p, hsa-miR-30d-5p, hsa-miR-30e-3p, hsa-miR-30e-5p, hsa-miR-31-3p, hsa-miR-31-5p, hsa-miR-3119, hsa-miR-3120-3p, hsa-miR-3120-5p, hsa-miR-3121-3p,
hsa-miR-3121-5p, hsa-miR-3122, hsa-miR-3123, hsa-miR-3124-3p, hsa-miR-3126-3p, hsa-miR-3126-5p, hsa-miR-3127-3p, hsa-miR-3127-5p, hsa-miR-3128, hsa-miR-3129-3p, hsa-miR-3129-5p, hsa-miR-3132, hsa-miR-3133, hsa-miR-3135a, hsa-miR-3135b, hsa-miR-3136-5p, hsa-miR-3138, hsa-miR-3139, hsa-miR-3140-3p, hsa-miR-3141, hsa-miR-3143, hsa-miR-3144-5p, hsa-miR-3145-3p, hsa-miR-3145-5p, hsa-miR-3146,
hsa-miR-3148, hsa-miR-3149, hsa-miR-3150a-3p, hsa-miR-3150a-5p, hsa-miR-3150b-3p, hsa-miR-3150b-5p, hsa-miR-3151-5p, hsa-miR-3152-3p, hsa-miR-3152-5p, hsa-miR-3153, hsa-miR-3154, hsa-miR-3156-3p, hsa-miR-3156-5p, hsa-miR-3157-5p, hsa-miR-3158-3p, hsa-miR-3158-5p, hsa-miR-3160-5p, hsa-miR-3161, hsa-miR-3162-3p, hsa-miR-3163, hsa-miR-3165, hsa-miR-3166, hsa-miR-3167, hsa-miR-3168, hsa-miR-3169,
hsa-miR-3170, hsa-miR-3173-3p, hsa-miR-3173-5p, hsa-miR-3174, hsa-miR-3175, hsa-miR-3176, hsa-miR-3179, hsa-miR-3180, hsa-miR-3180-3p, hsa-miR-3180-5p, hsa-miR-3182, hsa-miR-3183, hsa-miR-3184-3p, hsa-miR-3184-5p, hsa-miR-3185, hsa-miR-3186-5p, hsa-miR-3187-3p, hsa-miR-3188, hsa-miR-3189-5p, hsa-miR-3190-3p, hsa-miR-3190-5p, hsa-miR-3191-3p, hsa-miR-3192-3p, hsa-miR-3192-5p, hsa-miR-3194-3p,
hsa-miR-3194-5p, hsa-miR-3196, hsa-miR-3197, hsa-miR-3198, hsa-miR-3199, hsa-miR-32-3p, hsa-miR-32-5p, hsa-miR-3201, hsa-miR-3202, hsa-miR-320a-3p, hsa-miR-320b, hsa-miR-320c, hsa-miR-320d, hsa-miR-323a-3p, hsa-miR-324-3p, hsa-miR-324-5p, hsa-miR-326, hsa-miR-328-5p, hsa-miR-329-3p, hsa-miR-329-5p, hsa-miR-330-3p, hsa-miR-331-3p, hsa-miR-335-3p, hsa-miR-335-5p, hsa-miR-337-3p,
hsa-miR-338-3p, hsa-miR-338-5p, hsa-miR-339-3p, hsa-miR-339-5p, hsa-miR-33a-3p, hsa-miR-340-3p, hsa-miR-340-5p, hsa-miR-342-3p, hsa-miR-342-5p, hsa-miR-345-3p, hsa-miR-346, hsa-miR-34a-3p, hsa-miR-34a-5p, hsa-miR-34b-3p, hsa-miR-34b-5p, hsa-miR-34c-3p, hsa-miR-34c-5p, hsa-miR-3529-3p, hsa-miR-3529-5p, hsa-miR-3606-3p, hsa-miR-3606-5p, hsa-miR-3609, hsa-miR-361-3p, hsa-miR-361-5p, hsa-miR-3612,
hsa-miR-3613-3p, hsa-miR-3613-5p, hsa-miR-3614-3p, hsa-miR-3614-5p, hsa-miR-3616-3p, hsa-miR-3616-5p, hsa-miR-3619-3p, hsa-miR-3619-5p, hsa-miR-362-3p, hsa-miR-362-5p, hsa-miR-3620-5p, hsa-miR-3622a-3p, hsa-miR-3622a-5p, hsa-miR-3622b-3p, hsa-miR-3622b-5p, hsa-miR-363-3p, hsa-miR-363-5p, hsa-miR-3646, hsa-miR-3648, hsa-miR-3650, hsa-miR-3652, hsa-miR-3658, hsa-miR-365a-3p, hsa-miR-365a-5p, hsa-miR-365b-3p,
hsa-miR-365b-5p, hsa-miR-3660, hsa-miR-3662, hsa-miR-3663-5p, hsa-miR-3665, hsa-miR-3666, hsa-miR-3667-3p, hsa-miR-3668, hsa-miR-367-3p, hsa-miR-367-5p, hsa-miR-3671, hsa-miR-3672, hsa-miR-3675-3p, hsa-miR-3675-5p, hsa-miR-3678-3p, hsa-miR-3679-3p, hsa-miR-3680-3p, hsa-miR-3680-5p, hsa-miR-3681-3p, hsa-miR-3681-5p, hsa-miR-3682-5p, hsa-miR-3685, hsa-miR-3686, hsa-miR-3688-3p, hsa-miR-3688-5p,
hsa-miR-3689a-3p, hsa-miR-3689b-3p, hsa-miR-3689c, hsa-miR-3689d, hsa-miR-369-3p, hsa-miR-3691-3p, hsa-miR-3691-5p, hsa-miR-3692-3p, hsa-miR-3692-5p, hsa-miR-370-3p, hsa-miR-370-5p, hsa-miR-3714, hsa-miR-371a-5p, hsa-miR-371b-3p, hsa-miR-371b-5p, hsa-miR-372-3p, hsa-miR-372-5p, hsa-miR-373-3p, hsa-miR-373-5p, hsa-miR-374a-5p, hsa-miR-374b-3p, hsa-miR-374b-5p, hsa-miR-374c-5p, hsa-miR-375-3p, hsa-miR-376a-3p,
hsa-miR-376a-5p, hsa-miR-376b-3p, hsa-miR-376c-3p, hsa-miR-377-3p, hsa-miR-377-5p, hsa-miR-378a-3p, hsa-miR-378a-5p, hsa-miR-378g, hsa-miR-378j, hsa-miR-379-5p, hsa-miR-381-3p, hsa-miR-381-5p, hsa-miR-382-3p, hsa-miR-382-5p, hsa-miR-383-3p, hsa-miR-383-5p, hsa-miR-384, hsa-miR-3909, hsa-miR-3910, hsa-miR-3911, hsa-miR-3912-5p, hsa-miR-3913-3p, hsa-miR-3913-5p, hsa-miR-3914, hsa-miR-3918,
hsa-miR-3919, hsa-miR-3922-3p, hsa-miR-3922-5p, hsa-miR-3923, hsa-miR-3924, hsa-miR-3925-3p, hsa-miR-3925-5p, hsa-miR-3926, hsa-miR-3927-3p, hsa-miR-3928-3p, hsa-miR-3928-5p, hsa-miR-3929, hsa-miR-3934-3p, hsa-miR-3934-5p, hsa-miR-3935, hsa-miR-3937, hsa-miR-3938, hsa-miR-3940-3p, hsa-miR-3941, hsa-miR-3942-3p, hsa-miR-3942-5p, hsa-miR-3943, hsa-miR-3944-5p, hsa-miR-3960, hsa-miR-3973,
hsa-miR-3974, hsa-miR-3976, hsa-miR-3977, hsa-miR-3978, hsa-miR-409-3p, hsa-miR-409-5p, hsa-miR-410-3p, hsa-miR-410-5p, hsa-miR-411-5p, hsa-miR-412-3p, hsa-miR-421, hsa-miR-423-3p, hsa-miR-423-5p, hsa-miR-424-5p, hsa-miR-425-5p, hsa-miR-4251, hsa-miR-4252, hsa-miR-4253, hsa-miR-4254, hsa-miR-4255, hsa-miR-4256, hsa-miR-4257, hsa-miR-4258, hsa-miR-4259, hsa-miR-4260,
hsa-miR-4262, hsa-miR-4263, hsa-miR-4264, hsa-miR-4265, hsa-miR-4266, hsa-miR-4267, hsa-miR-4268, hsa-miR-4269, hsa-miR-4270, hsa-miR-4271, hsa-miR-4272, hsa-miR-4273, hsa-miR-4274, hsa-miR-4278, hsa-miR-4279, hsa-miR-4280, hsa-miR-4282, hsa-miR-4283, hsa-miR-4284, hsa-miR-4287, hsa-miR-4289, hsa-miR-429, hsa-miR-4290, hsa-miR-4291, hsa-miR-4292,
hsa-miR-4294, hsa-miR-4295, hsa-miR-4296, hsa-miR-4297, hsa-miR-4299, hsa-miR-4300, hsa-miR-4301, hsa-miR-4302, hsa-miR-4304, hsa-miR-4306, hsa-miR-4307, hsa-miR-4308, hsa-miR-4309, hsa-miR-431-5p, hsa-miR-4310, hsa-miR-4311, hsa-miR-4312, hsa-miR-4313, hsa-miR-4314, hsa-miR-4316, hsa-miR-4318, hsa-miR-4319, hsa-miR-432-3p, hsa-miR-432-5p, hsa-miR-4322,
hsa-miR-4323, hsa-miR-4326, hsa-miR-4327, hsa-miR-433-3p, hsa-miR-4330, hsa-miR-4421, hsa-miR-4422, hsa-miR-4423-3p, hsa-miR-4425, hsa-miR-4428, hsa-miR-4429, hsa-miR-4430, hsa-miR-4433a-3p, hsa-miR-4433a-5p, hsa-miR-4433b-3p, hsa-miR-4433b-5p, hsa-miR-4434, hsa-miR-4435, hsa-miR-4436a, hsa-miR-4436b-3p, hsa-miR-4436b-5p, hsa-miR-4437, hsa-miR-4438, hsa-miR-4439, hsa-miR-4441,
hsa-miR-4442, hsa-miR-4443, hsa-miR-4445-3p, hsa-miR-4445-5p, hsa-miR-4446-3p, hsa-miR-4446-5p, hsa-miR-4447, hsa-miR-4448, hsa-miR-4452, hsa-miR-4455, hsa-miR-4456, hsa-miR-4457, hsa-miR-4458, hsa-miR-4463, hsa-miR-4464, hsa-miR-4465, hsa-miR-4466, hsa-miR-4467, hsa-miR-4468, hsa-miR-4469, hsa-miR-4470, hsa-miR-4471, hsa-miR-4472, hsa-miR-4474-3p, hsa-miR-4476,
hsa-miR-4477a, hsa-miR-4478, hsa-miR-4479, hsa-miR-448, hsa-miR-4480, hsa-miR-4481, hsa-miR-4482-3p, hsa-miR-4483, hsa-miR-4484, hsa-miR-4486, hsa-miR-4487, hsa-miR-4488, hsa-miR-4489, hsa-miR-4490, hsa-miR-4492, hsa-miR-4494, hsa-miR-4497, hsa-miR-4498, hsa-miR-4499, hsa-miR-449a, hsa-miR-449b-3p, hsa-miR-449b-5p, hsa-miR-449c-5p, hsa-miR-4500, hsa-miR-4502,
hsa-miR-4503, hsa-miR-4504, hsa-miR-4505, hsa-miR-4506, hsa-miR-450a-1-3p, hsa-miR-450a-2-3p, hsa-miR-450b-3p, hsa-miR-450b-5p, hsa-miR-4510, hsa-miR-4511, hsa-miR-4512, hsa-miR-4514, hsa-miR-4515, hsa-miR-4516, hsa-miR-4517, hsa-miR-4519, hsa-miR-451b, hsa-miR-452-3p, hsa-miR-452-5p, hsa-miR-4520-3p, hsa-miR-4521, hsa-miR-4522, hsa-miR-4524a-3p, hsa-miR-4524a-5p, hsa-miR-4524b-3p,
hsa-miR-4524b-5p, hsa-miR-4525, hsa-miR-4526, hsa-miR-4528, hsa-miR-4529-3p, hsa-miR-4529-5p, hsa-miR-4531, hsa-miR-4533, hsa-miR-4534, hsa-miR-4536-5p, hsa-miR-4537, hsa-miR-4539, hsa-miR-454-3p, hsa-miR-454-5p, hsa-miR-4540, hsa-miR-455-3p, hsa-miR-455-5p, hsa-miR-4632-3p, hsa-miR-4632-5p, hsa-miR-4633-3p, hsa-miR-4635, hsa-miR-4639-3p, hsa-miR-4639-5p, hsa-miR-4642, hsa-miR-4643,
hsa-miR-4644, hsa-miR-4645-3p, hsa-miR-4645-5p, hsa-miR-4646-3p, hsa-miR-4646-5p, hsa-miR-4648, hsa-miR-4649-3p, hsa-miR-4649-5p, hsa-miR-4650-5p, hsa-miR-4651, hsa-miR-4652-3p, hsa-miR-4652-5p, hsa-miR-4653-3p, hsa-miR-4654, hsa-miR-4656, hsa-miR-4659a-3p, hsa-miR-4659a-5p, hsa-miR-4659b-3p, hsa-miR-4659b-5p, hsa-miR-466, hsa-miR-4660, hsa-miR-4662a-3p, hsa-miR-4664-5p, hsa-miR-4665-3p, hsa-miR-4665-5p,
hsa-miR-4666a-3p, hsa-miR-4667-3p, hsa-miR-4667-5p, hsa-miR-4668-5p, hsa-miR-4670-3p, hsa-miR-4671-3p, hsa-miR-4672, hsa-miR-4673, hsa-miR-4674, hsa-miR-4675, hsa-miR-4676-3p, hsa-miR-4676-5p, hsa-miR-4677-3p, hsa-miR-4679, hsa-miR-4680-3p, hsa-miR-4680-5p, hsa-miR-4681, hsa-miR-4683, hsa-miR-4684-5p, hsa-miR-4685-3p, hsa-miR-4685-5p, hsa-miR-4686, hsa-miR-4687-5p, hsa-miR-4688, hsa-miR-4689,
hsa-miR-4690-3p, hsa-miR-4691-3p, hsa-miR-4691-5p, hsa-miR-4692, hsa-miR-4693-3p, hsa-miR-4693-5p, hsa-miR-4694-3p, hsa-miR-4695-3p, hsa-miR-4695-5p, hsa-miR-4696, hsa-miR-4697-3p, hsa-miR-4697-5p, hsa-miR-4698, hsa-miR-4699-3p, hsa-miR-4699-5p, hsa-miR-4700-5p, hsa-miR-4701-3p, hsa-miR-4701-5p, hsa-miR-4703-3p, hsa-miR-4703-5p, hsa-miR-4704-3p, hsa-miR-4705, hsa-miR-4706, hsa-miR-4707-3p, hsa-miR-4708-5p,
hsa-miR-4709-3p, hsa-miR-4711-3p, hsa-miR-4713-3p, hsa-miR-4713-5p, hsa-miR-4714-3p, hsa-miR-4715-3p, hsa-miR-4716-3p, hsa-miR-4716-5p, hsa-miR-4718, hsa-miR-4719, hsa-miR-4720-3p, hsa-miR-4720-5p, hsa-miR-4721, hsa-miR-4722-3p, hsa-miR-4722-5p, hsa-miR-4723-3p, hsa-miR-4723-5p, hsa-miR-4724-3p, hsa-miR-4724-5p, hsa-miR-4725-3p, hsa-miR-4726-3p, hsa-miR-4727-3p, hsa-miR-4727-5p, hsa-miR-4728-3p, hsa-miR-4728-5p
